Organism: Rattus norvegicus
Source: Gene Ontology annotations
Aspect: biological process
Further genes annotated only to more specific terms: 707
Evidence codes: EXP inferred from experiment; IBA biological aspect of ancestor; IDA direct assay; IEA electronic annotation; IMP mutant phenotype; ISO sequence orthology; ISS sequence or structural similarity; NAS non-traceable author statement; TAS traceable author statement

Genes annotated directly (62):
- Acr (acrosin): involved in, IMP PMID:28859281; IBA
- Acy1 (aminoacylase 1): involved in, TAS PMID:11012679
- Adamts13 (ADAM metallopeptidase with thrombospondin type 1 motif, 13): involved in, IDA PMID:19652891
- Ambp (alpha-1-microglobulin/bikunin precursor): involved in, IDA PMID:11307954
- Capn1 (calpain 1): involved in, IMP PMID:11893336; IDA PMID:17429681
- Capn10 (calpain 10): involved in, IDA PMID:16790502
- Capn2 (calpain 2): involved in, IDA PMID:17402852; IDA PMID:17429681; IEA; ISO
- Capn3 (calpain 3): involved in, ISS; ISO
- Capns1 (calpain, small subunit 1): involved in, IMP PMID:7982961
- Casp12 (caspase 12): involved in, IDA PMID:18316105
- Casp3 (caspase 3): involved in, IDA PMID:15004018; IDA PMID:18316105; IEA; ISO
- Casp7 (caspase 7): involved in, IDA PMID:18316105; IEA; ISO
- Casp8 (caspase 8): involved in, ISS; IEA; ISO
- Cd2ap (CD2-associated protein): acts upstream of or within, ISO | involved in, IEA
- Clpx (caseinolytic mitochondrial matrix peptidase chaperone subunit X): involved in, ISS; IBA; ISO
- Cma1 (chymase 1): involved in, IDA PMID:12900423
- Cpa1 (carboxypeptidase A1): involved in, IDA PMID:15865404
- Cpb2 (carboxypeptidase B2): involved in, IDA PMID:11021404
- Cpn1 (carboxypeptidase N subunit 1): involved in, IDA PMID:11021404
- Ctrb1 (chymotrypsinogen B1): involved in, IDA PMID:11733020
- Cts8 (cathepsin 8): acts upstream of or within, ISO | involved in, IBA
- Ctsb (cathepsin B): involved in, IDA PMID:11687729; IDA PMID:11788364; IDA PMID:8702598; IDA PMID:8717430; 2 more
- Ctsd (cathepsin D): involved in, IDA PMID:12666874
- Ctsk (cathepsin K): involved in, IBA; ISO
- Ctsl (cathepsin L): involved in, IDA PMID:11788364; IBA; ISO
- Ctss (cathepsin S): involved in, IBA; ISO
- Cul2 (cullin 2): acts upstream of or within, ISO | involved in, IEA
- Dpp3 (dipeptidylpeptidase 3): involved in, IDA PMID:10387075
- Dpp4 (dipeptidylpeptidase 4): involved in, IDA PMID:17415460
- Dpp7 (dipeptidylpeptidase 7): involved in, IDA PMID:11173530; IBA
- Erap1 (endoplasmic reticulum aminopeptidase 1): involved in, IMP PMID:10824104
- Folh1 (folate hydrolase 1): involved in, IDA PMID:9501243
- Gzmb (granzyme B): involved in, ISS; ISO
- Ide (insulin degrading enzyme): involved in, IDA PMID:11235899; IMP PMID:15749695; IEA; ISO
- Lgmn (legumain): involved in, IEA; ISS; IBA; ISO
- Lonp1 (lon peptidase 1, mitochondrial): involved in, IDA PMID:12752449; IEA; ISO
- Mcpt4 (mast cell protease 4): involved in, IDA PMID:11896050
- Mme (membrane metallo-endopeptidase): involved in, IDA PMID:15308303; IDA PMID:15908023
- Mmp13 (matrix metallopeptidase 13): involved in, IDA PMID:17941091
- Mmp2 (matrix metallopeptidase 2): involved in, IDA PMID:16899336; IEA
- Mmp8 (matrix metallopeptidase 8): involved in, IDA PMID:16153442
- Mmp9 (matrix metallopeptidase 9): involved in, IDA PMID:11788364; IDA PMID:16303975; IEA
- Nln (neurolysin): involved in, IDA PMID:7836437
- Pappa (pappalysin 1): involved in, IMP PMID:15754336
- Pgpep1 (pyroglutamyl-peptidase I): involved in, IDA PMID:14600395; IBA
- Plg (plasminogen): involved in, IDA PMID:12928439; IDA PMID:7864083
- Prep (prolyl endopeptidase): involved in, IDA PMID:11792464; IDA PMID:17415460
- Proc (protein C, inactivator of coagulation factors Va and VIIIa): involved in, IDA PMID:1440533
- Psma6 (proteasome 20S subunit alpha 6): involved in, IEA; ISS; ISO
- Psmb1 (proteasome 20S subunit beta 1): involved in, IEA; IBA
- Rab12 (RAB12, member RAS oncogene family): involved in, ISS; ISO
- Rnf123 (ring finger protein 123): involved in, IBA; IEA
- Slc15a3 (solute carrier family 15 member 3): involved in, NAS PMID:11336635
- Slc6a17 (solute carrier family 6 member 17): involved in, IDA (occurs in synapse) PMID:19147495; IMP (occurs in synapse) PMID:19147495
- Slc6a7 (solute carrier family 6 member 7): involved in, EXP (occurs in synapse) PMID:6286882; ISO
- Slc6a8 (solute carrier family 6 member 8): involved in, EXP (occurs in synapse) PMID:20731764; EXP (occurs in synapse; occurs in hippocampal formation) PMID:20731764; IDA (occurs in synapse) PMID:20731764; IDA (occurs in synapse; occurs in hippocampal formation) PMID:20731764
- Sqstm1 (sequestosome 1): involved in, ISS; IEA; ISO
- St14 (ST14 transmembrane serine protease matriptase): involved in, IDA PMID:11573963
- Tpp1 (tripeptidyl peptidase 1): involved in, IDA PMID:10679303
- Tpp2 (tripeptidyl peptidase 2): involved in, IDA PMID:12147224
- Uchl3 (ubiquitin C-terminal hydrolase L3): involved in, IBA; ISO
- Utp25 (UTP25 small subunit processome component): involved in, ISS; IEA; ISO

Genes annotated directly: involved in, IEA (28):
Enc1, ENSRNOG00000070269, Gba1, Klhl25, Lonp2, Psma1, Psma2, Psma3, Psma4, Psma5, Psma7, Psma8, Psmb10, Psmb11, Psmb2, Psmb3, Psmb3l2, Psmb4, Psmb5, Psmb6, Psmb6l1, Psmb7, Psmb8, Psmb9, Stub1,
Ubr1, Ubr2, Zer1

Genes annotated directly: acts upstream of or within, ISO (38):
Mmp20 Klk4 Btrc Gusb Card19 Stim1 Bcas2 Stim2 Ube4b Epg5 Ppt1 Axin1 Smurf1 Akt1 Cast Lnpep Rnf170 Ankrd11 Camk4 Ext1 Vhl Fbxo24 Rbx1 Traf2 Ubr4
Ark2c Rnf220 Fzr1 Scap Pja1 Cln8 P2rx7 Dcaf5 Spg11 Gpr108 Atg7 Cblc Lyset

Genes annotated directly: involved in, IEA; ISO (19):
- Prkn (parkin RBR E3 ubiquitin protein ligase)
- Gzma (granzyme A)
- Rnf5 (ring finger protein 5)
- Mmp14 (matrix metallopeptidase 14)
- Notch1 (notch receptor 1)
- Mdm2 (MDM2 proto-oncogene)
- Htra2 (HtrA serine peptidase 2)
- Adamts12 (ADAM metallopeptidase with thrombospondin type 1 motif, 12)
- Klhl2 (kelch-like family member 2)
- Malt1 (MALT1 paracaspase)
- Afg3l2 (AFG3 like matrix AAA peptidase subunit 2)
- Dennd3 (DENN domain containing 3)
- Lrsam1 (leucine rich repeat and sterile alpha motif containing 1)
- Trim24 (tripartite motif-containing 24)
- Clpp (caseinolytic mitochondrial matrix peptidase proteolytic subunit)
- Cul3 (cullin 3)
- Fap (fibroblast activation protein, alpha)
- Siah1 (siah E3 ubiquitin protein ligase 1)
- Klhl3 (kelch-like family member 3)

Genes annotated directly: involved in, ISO (11):
Adamts7, Bloc1s2, Chek2, Il17ra, Lamp2, LOC102553861, Magec2, Mmp3, Nqo1, Pdlim2, Syvn1

Genes annotated directly: involved in, IBA (19):
Ctsz Ctsh ENSRNOG00000070918 Ctsj Ctso Cts7l1 Ctsc Cts7l2 Testin Ctsll3 Ctsml1 Ctsr Uchl1 Cts7 Ctsm Ctsq Pitrm1 Cts8l1 Rspry1

GO term: protein catabolic process
The chemical reactions and pathways resulting in the breakdown of a protein by the destruction of the native, active configuration, with or without the hydrolysis of peptide bonds.
Identifier: GO:0030163
Synonyms: cellular protein breakdown; cellular protein catabolic process; cellular protein catabolism; cellular protein degradation; protein breakdown; protein catabolism
Parent terms: is a macromolecule catabolic process; is a protein metabolic process
Child terms with annotated genes: acrosome matrix dispersal (1); protein quality control for misfolded or incompletely synthesized proteins (29); glycoprotein catabolic process (40); protein catabolic process in the vacuole (20); epidermal growth factor catabolic process (2); proteasomal protein catabolic process (471); modification-dependent protein catabolic process (602); low-density lipoprotein particle receptor catabolic process (1); mitochondrial protein catabolic process (8); lipoprotein catabolic process (10); chaperone-mediated autophagy (12); protein catabolic process at synapse (7); insulin catabolic process (4)
